alanyl aminopeptidase activity
Danio rerio, Gene Ontology annotations

Catalysis of the release of an N-terminal amino acid, preferentially alanine, from a wide range of peptides, amides and arylamides.

Identifier: GO:0016285
Synonyms: cytosol alanyl aminopeptidase activity
Parent terms: is a aminopeptidase activity
Aspect: molecular function
Evidence codes: IEA electronic annotation

Genes annotated directly (1):
- npepps (aminopeptidase puromycin sensitive): enables, IEA
